Organism: Homo sapiens
Source: miEAA, NPInter mature

microRNAs (32):
hsa-miR-125a-3p, hsa-miR-125b-1-3p, hsa-miR-1260a, hsa-miR-1260b, hsa-miR-1266-5p, hsa-miR-1275, hsa-miR-138-2-3p, hsa-miR-149-3p, hsa-miR-17-3p, hsa-miR-191-3p, hsa-miR-1914-3p, hsa-miR-193a-3p, hsa-miR-19b-1-5p, hsa-miR-298, hsa-miR-30a-3p, hsa-miR-30b-3p, hsa-miR-30c-1-3p, hsa-miR-30d-3p, hsa-miR-30e-3p, hsa-miR-3150a-3p, hsa-miR-4260, hsa-miR-431-3p, hsa-miR-4319, hsa-miR-484, hsa-miR-485-3p,
hsa-miR-486-3p, hsa-miR-548q, hsa-miR-574-3p, hsa-miR-604, hsa-miR-644a, hsa-miR-647, hsa-miR-670-3p

microRNA set: ABHD6
